proton-transporting two-sector ATPase complex, catalytic domain
Candida tropicalis MYA-3404, Gene Ontology annotations

A protein complex that forms part of a proton-transporting two-sector ATPase complex and catalyzes ATP hydrolysis or synthesis. The catalytic domain (F1, V1, or A1) comprises a hexameric catalytic core and a central stalk, and is peripherally associated with the membrane when the two-sector ATPase is assembled.

Identifier: GO:0033178
Parent terms: is a membrane protein complex; part of proton-transporting two-sector ATPase complex
Child terms with annotated genes: proton-transporting V-type ATPase, V1 domain (4)
Aspect: cellular component
Evidence codes: IEA electronic annotation

Genes annotated directly: part of, IEA (6):
ATP1, ATP2, TFP1, VMA2, VMA4, VMA7

Further genes annotated to more specific terms (2):
VMA13 VMA5
